microRNA set: NONMMUG026580
Species: Mus musculus
Database: miEAA, NPInter mature

microRNAs (2):
mmu-miR-501-3p, mmu-miR-6540-5p
